Organism: Rattus norvegicus
Source: Rat Genome Database disease ontology annotations
Evidence codes: ISO sequence orthology

Genes annotated directly (2):
- Ptprd (protein tyrosine phosphatase, receptor type, D): susceptibility, ISO PMID:30237584
- Gstm1 (glutathione S-transferase mu 1): susceptibility, ISO PMID:19279659

Disease: Hypertension Resistant to Conventional Therapy
Identifier: DOID:9006738
Synonyms: treatment-resistant hypertension
Parent terms: is a hypertension; is a coronary artery vasospasm
